Organism: Homo sapiens
Source: miEAA, GO Annotations indirect mature

microRNAs (154):
hsa-miR-16-5p, hsa-miR-148a-3p, hsa-miR-302d-3p, hsa-miR-1234-3p, hsa-miR-500b-3p, hsa-miR-1283, hsa-miR-4762-5p, hsa-miR-218-5p, hsa-miR-516a-3p, hsa-miR-4685-5p, hsa-miR-516b-3p, hsa-miR-6748-3p, hsa-miR-155-5p, hsa-miR-410-5p, hsa-miR-3977, hsa-miR-6845-3p, hsa-miR-4441, hsa-miR-7162-5p, hsa-miR-335-5p, hsa-miR-6762-3p, hsa-miR-502-5p, hsa-miR-373-3p, hsa-miR-520a-3p, hsa-miR-6789-3p, hsa-miR-20a-5p,
hsa-miR-17-5p, hsa-miR-130b-3p, hsa-miR-3934-5p, hsa-miR-519a-3p, hsa-miR-200a-3p, hsa-miR-5581-3p, hsa-miR-3160-3p, hsa-miR-21-5p, hsa-miR-4421, hsa-miR-874-3p, hsa-miR-4684-5p, hsa-miR-6841-3p, hsa-miR-570-3p, hsa-miR-6807-5p, hsa-miR-519d-3p, hsa-miR-548as-3p, hsa-miR-6889-3p, hsa-miR-877-3p, hsa-miR-8085, hsa-miR-365a-5p, hsa-miR-30c-2-3p, hsa-miR-3199, hsa-miR-375-3p, hsa-miR-21-3p, hsa-miR-29b-1-5p,
hsa-miR-106b-5p, hsa-miR-519c-3p, hsa-miR-372-3p, hsa-miR-6731-5p, hsa-miR-1181, hsa-miR-181a-5p, hsa-miR-4778-3p, hsa-miR-1915-5p, hsa-miR-6809-3p, hsa-miR-548s, hsa-miR-548n, hsa-miR-302b-3p, hsa-miR-296-3p, hsa-miR-106a-5p, hsa-miR-7113-5p, hsa-miR-5011-3p, hsa-miR-6872-3p, hsa-miR-4438, hsa-miR-6788-5p, hsa-miR-6837-5p, hsa-miR-6871-3p, hsa-miR-4663, hsa-miR-7158-5p, hsa-miR-323a-3p, hsa-miR-6754-5p,
hsa-miR-6878-5p, hsa-miR-23a-3p, hsa-miR-6830-3p, hsa-miR-520d-3p, hsa-miR-92a-3p, hsa-miR-340-5p, hsa-miR-340-3p, hsa-miR-365b-5p, hsa-miR-3671, hsa-miR-186-3p, hsa-miR-4516, hsa-miR-922, hsa-miR-7152-5p, hsa-miR-337-3p, hsa-miR-93-5p, hsa-miR-6873-5p, hsa-let-7c-5p, hsa-miR-4252, hsa-miR-3126-5p, hsa-miR-1914-5p, hsa-miR-124-3p, hsa-miR-520c-3p, hsa-miR-6871-5p, hsa-miR-1305, hsa-miR-6826-5p,
hsa-miR-6875-3p, hsa-miR-558, hsa-miR-5000-5p, hsa-miR-4754, hsa-miR-2115-5p, hsa-miR-30c-1-3p, hsa-miR-302e, hsa-miR-4720-3p, hsa-miR-6875-5p, hsa-miR-4724-5p, hsa-miR-4705, hsa-miR-25-3p, hsa-miR-552-3p, hsa-miR-6833-3p, hsa-miR-4270, hsa-miR-216b-5p, hsa-miR-20b-5p, hsa-miR-371b-3p, hsa-miR-138-2-3p, hsa-miR-3190-5p, hsa-miR-5699-3p, hsa-miR-520g-3p, hsa-miR-6827-3p, hsa-miR-6760-5p, hsa-miR-544a,
hsa-miR-302c-3p, hsa-miR-125b-5p, hsa-miR-8052, hsa-miR-125a-5p, hsa-miR-335-3p, hsa-miR-607, hsa-miR-223-3p, hsa-miR-526b-3p, hsa-miR-606, hsa-miR-1178-3p, hsa-miR-511-5p, hsa-miR-302a-3p, hsa-miR-7110-3p, hsa-let-7a-5p, hsa-miR-520e-3p, hsa-miR-618, hsa-let-7e-5p, hsa-miR-124-5p, hsa-miR-5681a, hsa-miR-4768-5p, hsa-miR-520h, hsa-miR-4804-3p, hsa-miR-7151-3p, hsa-miR-1288-5p, hsa-miR-519b-3p,
hsa-miR-4487, hsa-miR-7705, hsa-miR-29b-3p, hsa-miR-520b-3p

microRNA set: radial glial cell differentiation (GO:0060019)
